otosclerosis
Homo sapiens, Harmonizome dataset GeneRIF Biological Term Annotations

Formation of spongy bone in the labyrinth capsule which can progress toward the STAPES (stapedial fixation) or anteriorly toward the COCHLEA leading to conductive, sensorineural, or mixed HEARING LOSS. Several genes are associated with familial otosclerosis with varied clinical signs. (Experimental Factor Ontology, EFO_0004213)

Set type: biological term
Association: gene-biological term associations from literature-supported statements describing functions of genes
Measurement: association by literature curation

Genes (14):
AGT, BMP2, BMP4, CD46, COL1A1, COL1A2, NOG, OTSC1, OTSC3, OTSC4, OTSC5, RELN, TGFB1, VDR
